Pimpla disparis: curated Gene Ontology annotations
Source: UniProt-GOA
Evidence codes: IDA direct assay

defense response to Gram-negative bacterium (biological process, GO:0050829)
- C0HKY0 (Apidaecin 3+): involved in, IDA PMID:7929322
- C0HKX8 (Apidaecin 1+): involved in, IDA PMID:7929322
- C0HKX9 (Apidaecin 2+): involved in, IDA PMID:7929322

extracellular region (cellular component, GO:0005576)
- C0HKY0: located in, IDA (part of hemolymph) PMID:7929322
- C0HKX8: located in, IDA (part of hemolymph) PMID:7929322
- C0HKX9: located in, IDA (part of hemolymph) PMID:7929322
